hydrolase activity
Dictyostelium discoideum, Gene Ontology annotations

Catalysis of the hydrolysis of various bonds, e.g. C-O, C-N, C-C, phosphoric anhydride bonds, etc.

Identifier: GO:0016787
Parent terms: is a catalytic activity
Child terms with annotated genes: peptidase activity (227); hydrolase activity, acting on ester bonds (380); hydrolase activity, acting on glycosyl bonds (118); hydrolase activity, acting on ether bonds (1); hydrolase activity, acting on carbon-nitrogen (but not peptide) bonds (62); hydrolase activity, acting on acid anhydrides (534); hydrolase activity, acting on carbon-carbon bonds (3); hydrolase activity, acting on phosphorus-nitrogen bonds (1); serine hydrolase activity (49); protein-phosphatidylethanolamide deconjugating activity (3); hydrolase activity, acting on carbon-sulfur bonds (1); palmitoyl hydrolase activity (5)
Aspect: molecular function
Further genes annotated only to more specific terms: 1194
Evidence codes: IBA biological aspect of ancestor; IEA electronic annotation; ISS sequence or structural similarity

Genes annotated directly (4):
- cmbl (dienelactone hydrolase family protein): enables, IEA; ISS
- DDB_G0285897 (type I phosphodiesterase/nucleotide pyrophosphatase family protein): enables, IBA; IEA
- dcp2 (mRNA-decapping enzyme 2): enables, IEA; ISS
- DDB_G0283819 (hypothetical protein): enables, IEA; IBA

Genes annotated directly: enables, IEA (191):
acmsd, acy1, allB1, allB2, amdhd1, argE, blm, BRIP1, canA, cdcD, cinB, ctsB, Dd5P3, DDB_G0267306, DDB_G0267356, DDB_G0267362, DDB_G0267556, DDB_G0267638, DDB_G0267984, DDB_G0268064, DDB_G0268212, DDB_G0268222, DDB_G0268288, DDB_G0268346, DDB_G0268492,
DDB_G0268680, DDB_G0268958, DDB_G0269646, DDB_G0269754, DDB_G0269784, DDB_G0269986, DDB_G0270582, DDB_G0270824, DDB_G0270954, DDB_G0271052, DDB_G0271376, DDB_G0271422, DDB_G0271860, DDB_G0271914, DDB_G0272030, DDB_G0272048, DDB_G0272082, DDB_G0272384, DDB_G0272442, DDB_G0272841, DDB_G0273137, DDB_G0273617, DDB_G0274199, DDB_G0274499, DDB_G0274645,
DDB_G0274841, DDB_G0274965, DDB_G0275509, DDB_G0275633, DDB_G0275865, DDB_G0276281, DDB_G0276645, DDB_G0277211, DDB_G0278297, DDB_G0279107, DDB_G0279279, DDB_G0279291, DDB_G0279355, DDB_G0279357, DDB_G0279675, DDB_G0279941, DDB_G0280073, DDB_G0280145, DDB_G0280191, DDB_G0280259, DDB_G0280521, DDB_G0280705, DDB_G0280767, DDB_G0280913, DDB_G0281219,
DDB_G0281309, DDB_G0281473, DDB_G0281535, DDB_G0281861, DDB_G0281925, DDB_G0282005, DDB_G0282083, DDB_G0282115, DDB_G0282171, DDB_G0282355, DDB_G0282559, DDB_G0282603, DDB_G0282881, DDB_G0283133, DDB_G0283157, DDB_G0283187, DDB_G0283269, DDB_G0283451, DDB_G0283551, DDB_G0283553, DDB_G0283595, DDB_G0284077, DDB_G0284171, DDB_G0284223, DDB_G0284829,
DDB_G0285127, DDB_G0285205, DDB_G0285351, DDB_G0285449, DDB_G0285467, DDB_G0285539, DDB_G0285909, DDB_G0285967, DDB_G0286219, DDB_G0286503, DDB_G0286533, DDB_G0286883, DDB_G0286925, DDB_G0287081, DDB_G0287171, DDB_G0287551, DDB_G0287609, DDB_G0287721, DDB_G0288005, DDB_G0288039, DDB_G0288209, DDB_G0288651, DDB_G0288873, DDB_G0289199, DDB_G0289349,
DDB_G0289979, DDB_G0290225, DDB_G0290277, DDB_G0290689, DDB_G0290955, DDB_G0290975, DDB_G0292010, DDB_G0292096, DDB_G0292108, DDB_G0292110, DDB_G0292234, DDB_G0292272, DDB_G0292340, DDB_G0292352, DDB_G0292746, DDB_G0292880, DDB_G0292920, DDB_G0292954, DDB_G0293012, DDB_G0293064, DDB_G0293120, DDB_G0293460, DDB_G0294220, DDB_G0294236, DDB_G0295679,
DG1060, DG1080, dhx33, dhx35, dhx37, dhx57, dhx9, ercc6, gghA, gghB, glb2, guaD, helD, helE, helF, ifdA, ino80, isw, mkpA, mre11, MTH, oplah, PFP1, pho2A, plaA,
ppp4C, ppp6C, pppB, pyd2, rad54, rad54b, repB, rrpA, rrpB, rrpC, sgmA, sgmB, sgmC, sgmD, uap56, wrn

Genes annotated directly: enables, IBA (12):
DDB_G0283281, DDB_G0290427, pkiA, DDB_G0289439, DDB_G0275107, DDB_G0270972, DDB_G0275665, DDB_G0285519, DDB_G0292226, DDB_G0283413, DDB_G0281917, DDB_G0268018
